# Unilateral cryptorchidism

Organism: Homo sapiens
Source: Human Phenotype Ontology gene annotations

Absence of a testis from the scrotum on one side owing to failure of the testis or testes to descend through the inguinal canal to the scrotum.

Genes with this phenotype in their diseases (24):
- NFIB (nuclear factor I B): macrocephaly, acquired, with impaired intellectual development (OMIM:618286, 2/15)
- NR6A1 (nuclear receptor subfamily 6 group A member 1): oculovertebral syndrome (OMIM:621277, 1/1)
- TSR2 (TSR2 ribosome maturation factor): Diamond-Blackfan anemia 14 with mandibulofacial dysostosis (OMIM:300946, 1/2)
- SRY (sex determining region Y): 45,X/46,XY mixed gonadal dysgenesis (ORPHA:1772, very frequent)
- XYLT2 (xylosyltransferase 2): spondylo-ocular syndrome (OMIM:605822, 1/2)
- ALDH3A2 (aldehyde dehydrogenase 3 family member A2): Sjögren-Larsson syndrome (ORPHA:816, very rare)
- SMOC1 (SPARC related modular calcium binding 1): microphthalmia with limb anomalies (OMIM:206920, 1/2)
- NFIX (nuclear factor I X): 19p13.3 microduplication syndrome (ORPHA:447980, occasional)
- UGGT1 (UDP-glucose glycoprotein glucosyltransferase 1): Congenital disorder of glycosylation, type IICC (OMIM:621381, 1/1)
- DDX59 (DEAD-box helicase 59): orofaciodigital syndrome V (OMIM:174300, 1/3)
- IGF2 (insulin like growth factor 2): Silver-Russell syndrome 3 (OMIM:616489, 1/4)
- MSL2 (MSL complex subunit 2): Karayol-Borroto-Haghshenas neurodevelopmental syndrome (OMIM:620985, 1/1)
- HOXC13 (homeobox C13): ectodermal dysplasia 9, hair/nail type (OMIM:614931, 2/5)
- ZRSR2 (zinc finger CCCH-type, RNA binding motif and serine/arginine rich 2): orofaciodigital syndrome 21 (OMIM:301132, 1/6)
- ADARB1 (adenosine deaminase RNA specific B1): neurodevelopmental disorder with hypotonia, microcephaly, and seizures (OMIM:618862, 1/4)
- SIN3A (SIN3 transcription regulator family member A): chromosome 15q24 deletion syndrome (OMIM:613406, 1/1)
- MYRF (myelin regulatory factor): cardiac-urogenital syndrome (OMIM:618280, 1/2)
- INSL3 (insulin like 3): cryptorchidism (OMIM:219050)
- KDM2B (lysine demethylase 2B): neurodevelopmental disorder with congenital cardiac defects and variable renal and ocular abnormalities (OMIM:621474, 1/1)
- RNF135 (ring finger protein 135): Overgrowth-macrocephaly-facial dysmorphism syndrome (ORPHA:137634, occasional)
- AMOTL1 (angiomotin like 1): craniofaciocardiohepatic syndrome (OMIM:621192, 1/1)
- KMT5B (lysine methyltransferase 5B): intellectual developmental disorder, autosomal dominant 51 (OMIM:617788, 1/7)
- UBR5 (ubiquitin protein ligase E3 component n-recognin 5): neurodevelopmental disorder with speech delay and behavioral abnormalities (OMIM:621372, 1/1)
- GLI2 (GLI family zinc finger 2): postaxial polydactyly-anterior pituitary anomalies-facial dysmorphism syndrome (OMIM:615849, 1/1)

Identifier: HP:0012741
Synonyms: Cryptorchidism, unilateral
Parent terms: is a Cryptorchidism
